apical cytoplasm
Canis lupus familiaris, Gene Ontology annotations

The region of the cytoplasm located at the apical side of the cell. Used in reference to animal polarized epithelial cells.

Identifier: GO:0090651
Parent terms: is a cellular anatomical structure; part of cytoplasm; part of apical part of cell
Aspect: cellular component
Evidence codes: IEA electronic annotation

Genes annotated directly (1):
- DNAAF11 (dynein axonemal assembly factor 11): is active in, IEA
